Organism: Macaca mulatta
Source: Gene Ontology annotations
Aspect: biological process
Evidence codes: IBA biological aspect of ancestor; IEA electronic annotation

Genes annotated directly (5):
- MAIP1 (matrix AAA peptidase interacting protein 1): involved in, IBA
- BCS1L (BCS1 homolog, ubiquinol-cytochrome c reductase complex chaperone): involved in, IBA
- OXA1L (OXA1L mitochondrial inner membrane protein): involved in, IBA; IEA
- COX18 (cytochrome c oxidase assembly factor COX18): involved in, IBA
- TMEM126A (transmembrane protein 126A): involved in, IEA

GO term: protein insertion into mitochondrial inner membrane from matrix
The process in which a protein is incorporated into the mitochondrial inner membrane from the matrix side. This includes membrane insertion of newly synthesized mitochondrially-encoded proteins, and insertion of nuclear-encoded proteins after their import into the mitochondrial matrix.
Identifier: GO:0032979
Synonyms: insertion of proteins into the mitochondrial membrane from the inner side; protein insertion into mitochondrial inner membrane from matrix side; protein insertion into mitochondrial membrane from inner side
Parent terms: is a inner mitochondrial membrane organization; is a protein insertion into mitochondrial membrane
